Kinase: SCYL3 (SCY1 like pseudokinase 3)
Species: Homo sapiens
Database: KEA3, HIPPIE library
Content: binding partners from HIPPIE

Interacting proteins (15):
TMEM216, BET1, CEP19, LHX8, TXN2, GABARAPL1, ITGB1, EZR, CD44, ESR2, TMEM17, HDAC11, TPTE, TGOLN2, XPO1
